# VAX2 (ventral anterior homeobox 2)

Organism: Homo sapiens
Source: ChEA3 tissue library, circulatory
Content: genes co-expressed with the factor in samples of this tissue

Co-expressed genes (300):
PMM1, ASPHD1, TMEM198, SYDE1, MAGEE1, C11orf24, ITM2C, CTD-2616J11.11, TPM2, PIK3R2, FOXD1, BRSK1, RAB34, GMPPA, TM6SF2, CBR1, PPDPF, COPS7A, TLCD1, CACNG7, C1orf53, EMP3, ATP6V1B1, ZNF239, DRAP1,
HDDC2, EPS8L2, LARP6, ASB1, CLEC11A, LOXL1, KDELR3, ZG16B, TEAD3, COPZ2, C1orf122, TADA3, CAMK2N2, UROS, MANBAL, ATXN10, RTL8C, PDLIM2, CREB3L1, PITX3, CHPF, SPATA9, MXRA8, ADAMTSL5, KCTD11,
STC2, TPBG, SELENOM, TBC1D10A, DOK4, NIT2, TGFBR3L, NCDN, RP11-403I13.10, ARHGAP1, ORMDL3, S100A11, PRR16, GYS1, ATP6V1E1, DERL1, SCARF2, PEX19, GGT7, MYL9, STYXL1, NT5C, SNX24, MLF2, TNFRSF12A,
NENF, SWI5, LRRC42, VPS25, IGFBP6, RP11-29H23.5, APOM, STBD1, OR7E38P, SH3BP1, POLR3H, LGALS3BP, GPC1, MEIS3, MACROH2A2, ELOF1, WSB2, C12orf75, CCDC184, NXF3, CDKN2A, MAPRE3, SERINC2, SRM, ACOT7,
ANXA11, ARID3C, AGPAT2, GARS1, TAGLN, FOXL1, EPDR1, CCDC89, VTI1B, FNDC10, SRXN1, CAPZB, AC004967.7, ALG3, PEX7, RPS15AP36, HCG4, SMARCD3, MFAP5, FERMT1, TUBB2A, YARS1, EMC7, VASN, METRN,
MAP2K3, ACOX2, PSMD8, AMPD2, CMKLR2, YBEY, ADAM21, PRAF2, APEH, LRRC23, CERCAM, GLI2, RP11-763B22.3, KRABD1, ADORA2B, ECM1, APLP1, B3GAT3, PLEKHN1, LOXL3, WDR88, MXRA7, TMEM191A, PIP4K2C, NXPH4,
JOSD2, SRA1, SLC25A1, PPME1, DRP2, UBE2Z, FKBP10, DNAAF8, DOK1, SEC14L2, CUTA, EFEMP2, PCBP4, RARG, GSTM4, EARS2, AFP, INHA, LRRC8E, CIMAP1C, PRKAG1, SACK1H, ATIC, AKT2, PINK1,
RAB7B, RRAGA, PRPS1, RP11-301M17.1, PDZD11, SLC35B2, ATG13, MORN4, RGS4, SIGMAR1, ACY1, DEPDC7, CHLSN, GIP, LIF, STRADB, HMBS, AVEN, UBE2F, PRKCD, MAGEF1, SLC7A5, GPR39, RTL9, ADAMTS12,
COL1A1, ANXA5, JKAMP, UPK2, SNX7, GS1-259H13.13, LDOC1, ANXA7, CETN2, BET1L, AIFM2, CYBA, DIPK1A, CLCF1, RP11-403F21.4, UXS1, CCDC192, CD200, MGMT, AGPAT1, NOX1, MAP6, MPP2, CCIN, NPTN,
RP11-73M18.2, GYPE, SHBG, ANKRD13C-DT, DCTN3, CPA2, RIN1, AC241585.1, AK8, ATP6V1D, PRDX4, SDC4, CAP1, TUSC3, RPSAP70, SH2D4A, STAMBP, SRPRA, SURF1, BAG2, USB1, NAB2, SEZ6L2, YIF1A, HABP4,
PCDHGC3, WNK4, ADGRB2, COPRS, RRAS2, ZNF444P1, POLR1E, SH2D5, TTC12, TCTA, VSIR, FEZ1, POLE4, SMIM10L2B, INAFM1, ERLEC1P1, MOK, RCN3, HAX1, FAM174A, IRX5, MEA1, MRAS, C3orf18, GPAA1,
TBL2, RECK, GDI1, PPP1R11, LRRC73, ABHD12, PYCR3, RGS10, ARF4, COL1A2, MTFR1L, PCOLCE, CCL27, HGD, VKORC1, ULBP2, STAC, SPRYD3, DAGLB, VSTM2L, TFAP2A, AC098614.2, PRDX5, POFUT1, TATDN2
